protein binding (part 51 of 61)
Homo sapiens, Gene Ontology annotations

Binding to a protein.

Identifier: GO:0005515
Synonyms: protein amino acid binding
Parent terms: is a binding
Child terms with annotated genes: SNARE binding (98); opsonin binding (21); complement binding (25); farnesylated protein binding (1); G-protein alpha-subunit binding (31); fibronectin binding (29); p53 binding (71); opsin binding (5); dystroglycan binding (12); signaling receptor binding (1356); calmodulin binding (123); lamin binding (17); profilin binding (12); beta-catenin binding (105); cytoskeletal protein binding (962); transcription factor binding (592); Wnt-protein binding (31); growth factor binding (128); enzyme binding (2112); protein domain specific binding (603); cytokine binding (142); clathrin binding (47); cyclin binding (32); hemoglobin binding (9); GTP-dependent protein binding (24); beta-2-microglobulin binding (11); kininogen binding (2); heat shock protein binding (133); translation initiation factor binding (33); G-protein beta-subunit binding (24); G-protein gamma-subunit binding (2); haptoglobin binding (2); ubiquitin-like protein binding (112); copper-dependent protein binding (2); GTPase activating protein binding (12); apolipoprotein binding (18); very-low-density lipoprotein particle binding (5); inhibin binding (4); nodal binding (6); co-receptor binding (13); histone binding (172); identical protein binding (2226); X11-like protein binding (1); ATP-dependent protein binding (7); SMC family protein binding (1); laminin binding (25); proteoglycan binding (40); angiostatin binding (4); phosphatidylinositol 3-kinase binding (27); insulin binding (5); insulin receptor substrate binding (13); transmembrane transporter binding (148); S100 protein binding (14); alpha-catenin binding (11); gamma-catenin binding (12); dynein light chain binding (9); dynein heavy chain binding (14); dynein intermediate chain binding (37); TRAIL binding (5); SMAD binding (79)
Aspect: molecular function
Further genes annotated only to more specific terms: 1014
Evidence codes: IDA direct assay; IMP mutant phenotype; IPI physical interaction; ISS sequence or structural similarity; TAS traceable author statement

Genes annotated directly, continued:
- GGTLC2: enables, IPI with TLX3 PMID:32296183
- LRRC52: enables, IPI with UniProtKB:Q6FHY5 PMID:32296183
- INSR: enables, IPI with UniProtKB:P35570 PMID:10026153; IPI with PIK3R1 PMID:10500481; IPI with UniProtKB:P35570 PMID:10660596; IPI with UniProtKB:P35570 PMID:11136729; 61 more
- APLNR: enables, IPI with AGTR1 PMID:21412239; IPI with OPRK1 (occurs in plasma membrane) PMID:22200678; IPI with AGTR1 PMID:22935142; IPI with HCRTR1 (occurs in plasma membrane) PMID:31668922; 2 more
- ALPP: enables, IPI with KRTAP5-9 PMID:25416956; IPI with KRTAP4-12 PMID:25416956; IPI with CYSRT1 PMID:32296183; IPI with GSC2 PMID:32296183; 32 more
- IQCE (IQ motif containing E): enables, IPI with PSMA3 PMID:24722188; IPI with TTC23L PMID:24722188; IPI with UniProtKB:B4DJ51 PMID:25416956; IPI with PSMA3 PMID:25416956; 6 more
- KLHL42: enables, IPI with SERTAD1 PMID:16189514; IPI with UBQLN1 PMID:16189514; IPI with KATNA1 PMID:19261606; IPI with CUL3 PMID:19261606; 34 more
- FCGR1A (Fc gamma receptor Ia): enables, IPI with FLNA PMID:18322202; IPI with EPB41L2 PMID:22003208; IPI with UniProtKB:P01857-1 PMID:25925696; IPI with FCER1G PMID:29143175; 20 more
- CLEC4E: enables, IPI with CXCL9 PMID:32296183; IPI with NKG7 PMID:32296183; IPI with FAM3C PMID:32296183
- MPPE1 (metallophosphoesterase 1): enables, IPI with ZNF426 PMID:25416956
- RASSF10: enables, IPI with GOLGA6L9 PMID:32296183; IPI with UniProtKB:G5E9W6 PMID:32296183; IPI with GADD45G PMID:32296183; IPI with LDOC1 PMID:32296183; 19 more
- FBXW2: enables, IPI with SKP1 PMID:11238952; IPI with SKP1 PMID:15070733; IPI with CUL1 PMID:21145461; IPI with SKP1 PMID:22632967; 13 more
- SBSN: enables, IPI with NCALD PMID:32296183
- HELLS (helicase, lymphoid specific): enables, IPI with E2F3 PMID:22157815; IPI with SERTAD2 PMID:32296183; IPI with UniProtKB:Q6FHY5 PMID:32296183; IPI with GTSF1L PMID:32296183; 5 more
- DPF2: enables, IPI with LDOC1 PMID:25416956; IPI with LNX1 PMID:25416956; IPI with ACTL6A PMID:28533407; IPI with RUNX1 PMID:28533407; 12 more
- KCNK3: enables, IPI with KCNK1 PMID:23169818
- CEL: enables, IPI with CLC PMID:11834744
- ARMCX4: enables, IPI with ATN1 PMID:32814053; IPI with KLK6 PMID:32814053
- RBMY1F: enables, IPI with HNRNPK PMID:21516116; IPI with RBMX PMID:25416956; IPI with CLK3 PMID:25416956; IPI with HNRNPK PMID:25416956; 42 more
- ACBD4: enables, IPI with TEKT4 PMID:32296183; IPI with UniProtKB:G5E9A7 PMID:32814053; IPI with GIPC1 PMID:32814053; IPI with CRYAA PMID:32814053; 5 more
- NPC1: enables, IPI with VPS4B PMID:16757520; IPI with TMEM97 PMID:19583955; IPI with NPC2 PMID:20674861; IPI with CAV1 PMID:25285302; 6 more
- WDR73: enables, IPI with INTS11 PMID:33686175; IPI with INTS9 PMID:33686175
- RNF181 (ring finger protein 181): enables, IPI with UBE2D1 PMID:19690564; IPI with UBE2D4 PMID:19690564; IPI with UBE2D1 PMID:32296183; IPI with UBE2D4 PMID:32296183
- QTRT2: enables, IPI with QTRT1 PMID:20354154
- GSTM3: enables, IPI with ZP3 PMID:23355646; IPI with ZP4 PMID:23355646; IPI with GSTM5 PMID:28514442; IPI with GSTM5 PMID:31515488; 6 more
- PLK3: enables, IPI with CDC25C PMID:14968113; IPI with GOLGB1 PMID:14980500; IPI with CHEK2 PMID:16481012; IPI with PRNP (occurs in cytoplasm; occurs in plasma membrane) PMID:18482256; 13 more
- TMEM135: enables, IPI with BIRC6 PMID:33961781
- CAPN10: enables, IPI with LMNA PMID:32814053; IPI with HSPB1 PMID:32814053; IPI with MAPT PMID:32814053; IPI with HTT PMID:32814053; 4 more
- FETUB: enables, IPI with EBP PMID:32296183; IPI with DARS2 PMID:32296183; IPI with HSD17B13 PMID:32296183; IPI with CREB3L1 PMID:32296183; 2 more
- WHRN: enables, IPI with LRP4 PMID:12421765; IPI with USH2A, ADGRV1 PMID:16434480; IPI with MPP1 PMID:17584769; IPI with CASK PMID:22117215; 426 more
- CDC123: enables, IPI with EIF2S2 PMID:28514442; IPI with EIF2S2 PMID:33961781; IPI with EIF2S3 PMID:33961781; IPI with EIF2S3 PMID:35271311; 4 more
- GAS7: enables, IPI with NTAQ1 PMID:25416956; IPI with NTAQ1 PMID:27107012; IPI with NTAQ1 PMID:31515488; IPI with YIF1A PMID:32296183; 5 more
- MICAL1: enables, IPI with VIM PMID:11827972; IPI with NEDD9 PMID:11827972; IPI with RAB35 PMID:28230050; IPI with CASS4 PMID:28514442; 7 more
- PALD1: enables, IPI with UniProtKB:A2APF7 PMID:21903422; IPI with IRF7 PMID:21903422
- TTC17: enables, IPI with CATIP PMID:24475127
- UVSSA: enables, IPI with USP7 PMID:22466611; IPI with ERCC6 PMID:22466612; IPI with ERCC8 PMID:22466612; IPI with USP7 PMID:22466612; 2 more
- GCKR: enables, IPI with GCK PMID:11522786; IPI with GCK PMID:32296183
- TESC: enables, IPI with SLC9A1 PMID:11696366; IPI with SLC9A1 PMID:12809501; IPI with HMG20A PMID:16189514; IPI with UniProtKB:P26431 PMID:18321853; 3 more
- PROX1: enables, IPI with NR5A2 (occurs in nucleus) PMID:15205472; IPI with HNF4A PMID:16488887; IPI with NR2F2 PMID:18815287; IPI with NR2F2 PMID:19210544; 3 more
- LUZP4: enables, IPI with FOSL2 PMID:25416956; IPI with CLK2 PMID:25416956; IPI with EMD PMID:25416956; IPI with KRTAP10-5 PMID:25416956; 20 more
- EFTUD2: enables, IPI with SNRNP200 PMID:16723661; IPI with PRPF6 PMID:16723661; IPI with PRPF8 (occurs in U5 snRNP) PMID:16723661; IPI with MYC PMID:17314511; 30 more
- TCHP: enables, IPI with KRT14 PMID:15731013; IPI with KRT6A PMID:15731013; IPI with KRT18 PMID:15731013; IPI with KRT8 PMID:15731013; 68 more
- CHD4: enables, IPI with HDAC1 (occurs in heterochromatin; occurs in nucleus; occurs in histone deacetylase complex) PMID:10220385; IPI with MYC PMID:17314511; IPI with ZGPAT PMID:19644445; IPI with HDAC1 (occurs in heterochromatin; occurs in nucleus; occurs in histone deacetylase complex) PMID:20693977; 13 more
- THAP10: enables, IPI with CCNDBP1 PMID:21516116; IPI with CCNDBP1 PMID:25416956; IPI with KRTAP10-5 PMID:25416956; IPI with KRTAP10-8 PMID:25416956; 8 more
- HLA-DPB1: enables, IPI with UniProtKB:Q6FHY5 PMID:32296183; IPI with OPTN PMID:32814053
- DDO: enables, IPI with DAOA PMID:37805834; IPI with PEX5 PMID:9820813
- CAV1: enables, IPI with CAV2 PMID:10212252; IPI with UniProtKB:Q03160 PMID:11075810; IPI with MALL PMID:11294831; IPI with PTPN1 PMID:12176037; 58 more
- CDK18: enables, IPI with YWHAZ PMID:15161933; IPI with CCNDBP1 PMID:25416956; IPI with TRIM27 PMID:25416956; IPI with GOLGA2 PMID:25416956; 77 more
- MED31: enables, IPI with GADD45G PMID:15383276; IPI with HTT PMID:15383276; IPI with MED7 PMID:20211142; IPI with MED7 PMID:24981860; 5 more
- CHRNA6: enables, IPI with LYPD6 PMID:27344019
- RPRD1A: enables, IPI with POLR2A PMID:24981860; IPI with RPRD1B PMID:24981860; IPI with POLR2A PMID:24997600; IPI with RPAP2 PMID:24997600; 14 more
- PDGFA: enables, IPI with PDGFRA PMID:25241761; IPI with MBD3 PMID:32296183; IPI with ASPH PMID:32296183; IPI with MDFI PMID:32296183; 1 more
- GBP7: enables, IPI with GBP6 PMID:28514442; IPI with PBX3 PMID:32296183; IPI with CPNE2 PMID:32296183; IPI with GBP6 PMID:33961781
- AP3S1: enables, IPI with TYR PMID:16162817
- QRSL1: enables, IPI with GATC PMID:19805282; IPI with GATB PMID:19805282; IPI with GATC PMID:28514442; IPI with GATB PMID:28514442; 4 more
- NDC80: enables, IPI with NUF2 (occurs in Ndc80 complex) PMID:14699129; IPI with SPC25 PMID:14699129; IPI with SPC25 (occurs in Ndc80 complex) PMID:14699129; IPI with CENPH PMID:15713649; 102 more
- RFTN2: enables, IPI with UniProtKB:Q6FHY5 PMID:32296183
- ZNF593: enables, IPI with LNX1 PMID:25416956; IPI with DDIT4L PMID:32296183; IPI with PICK1 PMID:32296183
- ACTA1: enables, IPI with DNASE1 PMID:12849983; IPI with UniProtKB:P9WIP9 PMID:18835984; IPI with ANXA8 PMID:28514442; IPI with ZNF20 PMID:32814053; 7 more
- RPS19: enables, IPI with PIM1 PMID:16266891; IPI with UniProtKB:P19712-PRO_0000038050 PMID:24965446; IPI with H1-5 (occurs in nucleus) PMID:30021884; IPI with RPS16 (occurs in nucleus) PMID:30021884; 6 more
- CADPS: enables, IPI with UniProtKB:Q5SSG5 PMID:17984325; IPI with SDCBP PMID:25416956; IPI with ZNF572 PMID:25416956; IPI with FAM9B PMID:25416956
- RBM6: enables, IPI with EEF1G PMID:25416956; IPI with MAPRE2 PMID:32296183
- VPS8: enables, IPI with TGFBRAP1 PMID:25266290; IPI with TGFBRAP1 PMID:33961781; IPI with TGFBRAP1 PMID:35271311; IPI with TGFBRAP1 PMID:40205054
- HARBI1: enables, IPI with NAIF1 PMID:28514442; IPI with NAIF1 PMID:33961781
- DPH7: enables, IPI with INCA1 PMID:21750715
- PRTN3: enables, IPI with IL32 PMID:16488976; IPI with CD177 PMID:28240246; IPI with SERPINB1 PMID:30692621
- PKP4: enables, IPI with ERBIN PMID:12047349; IPI with ERBIN PMID:16203728; IPI with RHOA PMID:17115030; IPI with ECT2 PMID:17115030; 42 more
- PAGE3: enables, IPI with MEOX1 PMID:25416956; IPI with FAM9B PMID:25416956; IPI with SGTA PMID:32296183; IPI with SGTB PMID:32296183
- KLHDC9: enables, IPI with GLRX3 PMID:32296183
- CDC20: enables, IPI with MAD2L1 PMID:10700282; IPI with BUB1B PMID:11030144; IPI with MAD2L2 PMID:11459826; IPI with FBXO5 PMID:11988738; 63 more
- KLK8: enables, IPI with SERPINB6 PMID:17761692; IPI with SPINK9 PMID:19194479; IPI with ZDHHC17 PMID:24705354; IPI with NOTCH2NLA PMID:25416956; 11 more
- KCNJ18: enables, IPI with DLG1 PMID:30126976; IPI with EMD PMID:32296183; IPI with KCNJ2 PMID:32296183; IPI with KCNJ2 PMID:32541000; 19 more
- LENG1 (leukocyte receptor cluster member 1): enables, IPI with FSD2 PMID:25416956; IPI with STX11 PMID:25416956; IPI with LDOC1 PMID:25416956; IPI with TRIM27 PMID:25416956; 95 more
- SLC8A3: enables, IPI with GJA8 PMID:32296183
- BICDL2: enables, IPI with KLC3 PMID:25416956; IPI with KLC3 PMID:31515488; IPI with RPL9 PMID:32296183; IPI with CDK17 PMID:32296183; 5 more
- LANCL1: enables, IPI with HTT PMID:17500595; IPI with UniProtKB:Q08509 PMID:19528316; IPI with BAIAP2L1 PMID:32296183; IPI with HTT PMID:32814053
- POC1B: enables, IPI with POC1A PMID:23015594; IPI with FAM161A PMID:25018096; IPI with NUDC PMID:25036637; IPI with NUDC PMID:26638075; 3 more
- ILDR1: enables, IPI with MARVELD2 (causally upstream of protein localization to tricellular tight junction; occurs in CL:0005153) PMID:23239027
- TMEM60: enables, IPI with LEUTX PMID:32296183; IPI with SLC30A4 PMID:32296183; IPI with MGST3 PMID:32296183; IPI with PGRMC2 PMID:32296183; 91 more
- BEND3 (BEN domain containing 3): enables, IPI with HDAC3, HDAC2, SALL4 PMID:21914818; IPI with FAM161A PMID:25416956; IPI with MORN4 PMID:25416956; IPI with SMARCA5 PMID:26100909; 7 more
- ZSCAN23: enables, IPI with GOLGA6L9 PMID:32296183; IPI with SDCBP PMID:32296183; IPI with ZSCAN9 PMID:32296183; IPI with ZSCAN22 PMID:32296183; 19 more
- L3MBTL4 (L3MBTL histone methyl-lysine binding protein 4): enables, IPI with NINL PMID:25416956; IPI with KPNA3 PMID:32296183; IPI with HSF2BP PMID:32296183
- PRPS2 (phosphoribosyl pyrophosphate synthetase 2): enables, IPI with PRPS1 PMID:25416956; IPI with PRPSAP1 PMID:25416956; IPI with NOTCH2NLA PMID:25416956; IPI with NTAQ1 PMID:25416956; 18 more
- VPS25: enables, IPI with VPS36 PMID:14505570; IPI with CHMP6 PMID:14505570; IPI with SNF8 PMID:14505570; IPI with VPS36 PMID:14519844; 41 more
- RBM3: enables, IPI with UniProtKB:P68318 PMID:15518812; IPI with SNRPA PMID:25416956; IPI with RBMY1A1 PMID:25416956; IPI with RBMX PMID:25416956; 24 more
- FBXO45: enables, IPI with TP73 PMID:19581926
- IGSF8: enables, IPI with CD9 PMID:11504738; IPI with CD81 PMID:11504738; IPI with KRTAP10-4 PMID:25416956; IPI with KRTAP10-7 PMID:25416956; 9 more
- ETNPPL: enables, IPI with ZC3HC1 PMID:28514442; IPI with ZC3HC1 PMID:33961781
- RBM25 (RNA binding motif protein 25): enables, IPI with LUC7L3 PMID:18663000; IPI with POLQ (occurs in nucleus) PMID:30021884; IPI with SRRM4 PMID:32296183; IPI with GOLGA2 PMID:32296183; 3 more
- THAP7: enables, IPI with SET PMID:16189514; IPI with TRAF2 PMID:16189514; IPI with HINFP PMID:17577209; IPI with SET PMID:21988832; 65 more
- ARMCX3: enables, IPI with MAF1 PMID:19060904; IPI with MAF1 PMID:28514442; IPI with FAM25A PMID:32296183; IPI with EHHADH PMID:32296183; 1 more
- NFKBIB: enables, IPI with RELA PMID:10498867; IPI with RELA PMID:14685242; IPI with IKBKB PMID:14743216; IPI with CHUK PMID:14743216; 40 more
- ATXN2: enables, IPI with RBFOX1 PMID:10814712; IPI with PABPC1 PMID:15663938; IPI with SH3GL2 PMID:16115810; IPI with SH3GL3 PMID:16115810; 30 more
- LMAN2L: enables, IPI with MAL PMID:32296183; IPI with HTT PMID:32814053
- SAR1B (secretion associated Ras related GTPase 1B): enables, IPI with SAR1A PMID:28514442; IPI with TMEM14B PMID:32296183; IPI with CIDEB PMID:32296183; IPI with SAR1A PMID:33961781
- AK6: enables, IPI with COIL (occurs in Cajal body) PMID:16079131; IPI with LAMTOR5 PMID:25416956; IPI with RPS14 PMID:25416956; IPI with NDRG1 PMID:25416956; 2 more
- GAGE12B: enables, IPI with GMCL2 PMID:25416956
- PSG9: enables, IPI with DSCAM PMID:32822567
- TCERG1: enables, IPI with HTT PMID:15383276; IPI with BARD1 PMID:15383276; IPI with HTT PMID:17500595
- SNRNP40: enables, IPI with SNRNP200 (occurs in U5 snRNP) PMID:28514442; IPI with EFTUD2 (occurs in U5 snRNP) PMID:28514442; IPI with PRPF8 (occurs in U5 snRNP) PMID:28514442; IPI with DDX23 (occurs in U5 snRNP) PMID:28514442; 17 more
- OXT: enables, IPI with DCDC2 PMID:32296183
- MAP6: enables, IPI with TMEM106B PMID:24357581; IPI with UniProtKB:Q80TN5 PMID:26198635; IPI with UniProtKB:Q9CWU2 PMID:26198635
- MCRS1: enables, IPI with DAXX PMID:11948183; IPI with TERT PMID:15044100; IPI with PINX1 PMID:15044100; IPI with TRIM37 PMID:16189514; 144 more
- ZNF768: enables, IPI with ELF3 PMID:30476274; IPI with SDCBP PMID:32296183; IPI with EFEMP2 PMID:32296183; IPI with ZNF250 PMID:32296183; 9 more
- ITLN2: enables, IPI with ENDOG PMID:28514442; IPI with ENDOG PMID:33961781
- VPS4B: enables, IPI with VPS4A PMID:11563910; IPI with CHMP2A PMID:14505570; IPI with CHMP1A PMID:14505570; IPI with VTA1 PMID:16193069; 19 more
- POLL: enables, IPI with FSD2 PMID:25416956; IPI with TRIM23 PMID:25416956; IPI with MAGEA12 PMID:25416956; IPI with KRTAP10-7 PMID:25416956; 26 more
- GPSM2: enables, IPI with NUMA1 PMID:11781568; IPI with NUMA1 PMID:12445386; IPI with GNAI1 PMID:15537540; IPI with NUMA1 PMID:15537540; 17 more
- GPKOW: enables, IPI with PRKX PMID:16491121; IPI with TERF2IP PMID:21044950; IPI with SH3GL1 PMID:21516116; IPI with PRKACB PMID:21880142; 66 more
- USE1: enables, IPI with ZW10 PMID:15029241; IPI with NAPA PMID:15029241; IPI with RINT1 PMID:15029241; IPI with STX18 PMID:15029241; 22 more
- GET4: enables, IPI with GET3 PMID:21516116; IPI with PRKAB2 PMID:21516116; IPI with PRKAB2 PMID:24722188; IPI with PRKAB2 PMID:25416956; 17 more
- TUBA8: enables, IPI with TCP11L2 PMID:32296183
- PHKA1 (phosphorylase kinase regulatory subunit alpha 1): enables, IPI with TUBGCP4 PMID:32296183
- H2BC21: enables, IPI with PHF2 (occurs in nucleus) PMID:30021884; IPI with H1-0 (occurs in nucleus) PMID:30021884; IPI with H2AZ1 (occurs in nucleus) PMID:30021884; IPI with H1-4 (occurs in nucleus) PMID:30021884; 27 more
- MRPL45: enables, IPI with TRIM23 PMID:25416956; IPI with EMD PMID:32296183; IPI with CAVIN1 PMID:32296183; IPI with PFDN5 PMID:32296183; 1 more
- SEZ6: enables, IPI with UBQLN2 PMID:32296183
- ZNF213: enables, IPI with PPL PMID:32296183; IPI with SCAND1 PMID:32296183; IPI with LMO4 PMID:32296183; IPI with LNX1 PMID:32296183; 5 more
- APPL2: enables, IPI with RAB5A PMID:15016378; IPI with APPL1 PMID:15016378; IPI with APPL1 PMID:16189514; IPI with RAB22A PMID:16189514; 33 more
- ZMYM2: enables, IPI with GTF2IRD1 PMID:26275350; IPI with PAICS PMID:32296183; IPI with GMCL1 PMID:32296183; IPI with IKZF3 PMID:32296183; 1 more
- TBC1D30: enables, IPI with GOLGA6L9 PMID:32296183; IPI with HSF2BP PMID:32296183; IPI with GOLGA2 PMID:32296183; IPI with GRIPAP1 PMID:32296183; 5 more
- UCKL1: enables, IPI with UniProtKB:P12977 (occurs in nucleus) PMID:12199906; IPI with RNF19B (occurs in cytoplasm) PMID:16709802
- ZSCAN30: enables, IPI with DLG1 PMID:24550280; IPI with FRS3 PMID:32296183; IPI with RNPS1 PMID:32296183; IPI with ZKSCAN4 PMID:32296183; 17 more
- RPUSD1: enables, IPI with SPRED1 PMID:32814053
- KRTAP10-7: enables, IPI with ZNF320 PMID:25416956; IPI with BMP7 PMID:25416956; IPI with BCL6B PMID:25416956; IPI with UniProtKB:B0FTY2 PMID:25416956; 327 more
- PLRG1: enables, IPI with SF3A2 PMID:17332742; IPI with BCAS2 (occurs in nucleus) PMID:20176811; IPI with CDC5L PMID:20176811; IPI with PRPF19 PMID:20176811; 13 more
- GTF2IRD1: enables, IPI with UniProtKB:P51860 PMID:26275350; IPI with PKP1 PMID:26275350; IPI with DCAF6 PMID:26275350; IPI with ATF7IP PMID:26275350; 9 more
- SLC26A9: enables, IPI with GOPC PMID:28360110
- EFCAB6: enables, IPI with GOLGA2 PMID:32296183
- PSMD3: enables, IPI with UBQLN1 PMID:15147878; IPI with PSMD4 PMID:16990800; IPI with PSMD2 PMID:25036637; IPI with ZBTB43 PMID:25416956; 17 more
- RPS8: enables, IPI with RPS11 (occurs in nucleus) PMID:30021884; IPI with DLG2 PMID:32296183; IPI with DLG3 PMID:32296183; IPI with RPS11 (occurs in nucleus) PMID:35271311
- FOXR1: enables, IPI with MEOX2 PMID:25416956; IPI with BANP PMID:25416956; IPI with PPCDC PMID:25416956; IPI with PPCDC PMID:31515488; 18 more
- LSM1: enables, IPI with CLIC1 PMID:14667819; IPI with PSMB5 PMID:15231747; IPI with LSM3 PMID:15231747; IPI with LSM6 PMID:15231747; 38 more
- SLF1: enables, IPI with SLF2 PMID:25931565; IPI with SLF2 PMID:26496610; IPI with SLF2 PMID:32389690; IPI with SLF2 PMID:33961781; 1 more
- AIM2: enables, IPI with PYCARD PMID:19158675; IPI with PYCARD PMID:19158676; IPI with PYCARD PMID:22286270; IPI with EIF2AK2 PMID:22801494; 5 more
- SCN9A: enables, IPI with TMEM233 PMID:37117223
- SLC75A1: enables, IPI with PECAM1 PMID:32814053; IPI with TGFBR2 PMID:32814053; IPI with CBX5 PMID:32814053; IPI with KLK6 PMID:32814053
- PGAP2: enables, IPI with KRTAP10-9 PMID:25416956; IPI with CREB3L1 PMID:26871637; IPI with CYSRT1 PMID:32296183; IPI with TMPRSS2 PMID:32296183; 27 more
- SSR3: enables, IPI with RABAC1 PMID:32296183
- SDHA: enables, IPI with FXN PMID:15961414; IPI with SDHAF2 PMID:19628817; IPI with SDHB PMID:19688755; IPI with TRAP1 PMID:23747254; 12 more
- AFF4: enables, IPI with CCNT1 PMID:20153263; IPI with MLLT3 PMID:20153263; IPI with MLLT1 PMID:20153263; IPI with CCNT1 PMID:21729782; 11 more
- KCNIP3: enables, IPI with CD177 PMID:16189514; IPI with CLN3 PMID:17189291; IPI with IGF1R PMID:25416956; IPI with IL6ST PMID:25416956; 19 more
- ITK: enables, IPI with LAT PMID:12186560; IPI with ERBB2 PMID:16273093; IPI with LCP2 PMID:17420479; IPI with UniProtKB:P10686 PMID:18443296; 21 more
- ZNF496: enables, IPI with ARR3 PMID:16189514; IPI with ZNF446 PMID:16189514; IPI with ZSCAN12 PMID:25416956; IPI with ZSCAN22 PMID:25416956; 24 more
- COL16A1: enables, IPI with FN1 PMID:15165854; IPI with FBN1 PMID:15165854; IPI with ITGB1 PMID:16754661; IPI with ITGA2 PMID:16754661; 1 more
- PPM1H: enables, IPI with RAB10 (occurs in Golgi apparatus) PMID:31663853
- DDIT4L: enables, IPI with SNRPG PMID:16189514; IPI with SNRPG PMID:25416956; IPI with CALCOCO2 PMID:25416956; IPI with MORF4L2 PMID:25416956; 207 more
- CDX1: enables, IPI with CEBPA PMID:19059241
- TECPR1 (tectonin beta-propeller repeat containing 1): enables, IPI with ATG5 PMID:20562859; IPI with ATG3 PMID:20562859; IPI with ATG5 PMID:21575909; IPI with WIPI2 PMID:21575909; 4 more
- BRSK2: enables, IPI with COPS5 (occurs in nucleus; occurs in perinuclear region of cytoplasm; occurs in cytosol) PMID:22609399; IPI with TRAF6 PMID:32296183; IPI with YWHAE PMID:36931259
- NDUFAF6: enables, IPI with OTX1 PMID:32296183; IPI with GUCD1 PMID:32296183
- LZIC: enables, IPI with ZNF558 PMID:32296183; IPI with VCP PMID:32814053; IPI with JPH3 PMID:32814053
- CA13: enables, IPI with CRTC3 PMID:32296183; IPI with CRACR2B PMID:32296183
- KLHL1: enables, IPI with CUL3 PMID:22632832; IPI with NUDCD3 PMID:25036637; IPI with CUL3 PMID:30190310; IPI with VHL PMID:32814053; 1 more
- DROSHA: enables, IPI with DGCR8 PMID:15574589; IPI with DDX5 PMID:18548003; IPI with SMAD1 PMID:18548003; IPI with TP53 (occurs in nucleus) PMID:19626115; 13 more
- WNK1: enables, IPI with UniProtKB:P29101 PMID:15350218; IPI with OXSR1 PMID:16832045; IPI with OXSR1 PMID:17721439; IPI with PPP1CA PMID:19389623; 16 more
- CDC40: enables, IPI with PRPF19 PMID:22365833; IPI with PRPF19 PMID:28514442; IPI with PPIL1 PMID:33220177; IPI with PRPF19 PMID:33961781
- IGFL2: enables, IPI with TLX3 PMID:32296183; IPI with PITX1 PMID:32296183; IPI with PLEKHA7 PMID:32296183
- DEFA1: enables, IPI with UBQLN2 PMID:32296183; IPI with UniProtKB:P0DTC2 PMID:34487793
- ZNF512: enables, IPI with KANK2 PMID:32296183
- ADGRB3 (adhesion G protein-coupled receptor B3): enables, IPI with UniProtKB:O88992 PMID:21262840; IPI with UniProtKB:Q4ZJM9 PMID:21262840; IPI with UniProtKB:Q8CFR0 PMID:21262840; IPI with UniProtKB:Q9ESN4 PMID:21262840; 8 more
- TASL: enables, IPI with SLC15A4 (occurs in endolysosome membrane) PMID:28514442; IPI with IRF5 PMID:32433612; IPI with SLC15A4 PMID:32433612; IPI with SLC15A4 (occurs in endolysosome membrane) PMID:32433612; 1 more
- SLCO3A1: enables, IPI with UniProtKB:A5PKU2 PMID:32296183; IPI with AQP6 PMID:32296183; IPI with GOLM1 PMID:32296183; IPI with ARLN PMID:32296183
- ATRNL1: enables, IPI with GRID2IP PMID:36115835; IPI with DLG4 PMID:36115835; IPI with APBA1 PMID:36115835; IPI with TJP1 PMID:36115835; 16 more
- NDUFS2: enables, IPI with NDUFS3 PMID:15250827; IPI with NDUFAF3 PMID:19463981; IPI with NDUFS3 PMID:19688755; IPI with NDUFAF7 PMID:20406883; 6 more
- IKBKE: enables, IPI with HSP90AB1 PMID:14743216; IPI with CDC37 PMID:14743216; IPI with MAVS PMID:16177806; IPI with RIGI PMID:16281057; 32 more
- HTR1D: enables, IPI with RAMP3 (occurs in plasma membrane) PMID:39083597
- LCE5A: enables, IPI with CYSRT1 PMID:32296183; IPI with VWC2L PMID:32296183; IPI with LCE2B PMID:32296183; IPI with ADAM12 PMID:32296183; 61 more
- NPM2: enables, IPI with NPM3 PMID:25416956; IPI with NPM1 PMID:25416956; IPI with SDCBP2 PMID:25416956; IPI with PLEKHF2 PMID:25416956; 10 more
- VEGFA: enables, IPI with FLT1 PMID:10543948; IPI with FLT1 PMID:1312256; IPI with KDR PMID:1417831; IPI with NRP1 PMID:16763549; 21 more
- MEPCE: enables, IPI with HEXIM1, CDK9, LARP7 PMID:30824372; IPI with RBM7 PMID:30824372
- SLC22A9: enables, IPI with GRID2IP PMID:36115835; IPI with MPDZ PMID:36115835; IPI with DLG4 PMID:36115835; IPI with APBA1 PMID:36115835; 17 more
- LYPD5: enables, IPI with BET1 PMID:32296183; IPI with TSPO PMID:32296183; IPI with IFITM3 PMID:32296183; IPI with EHHADH PMID:32296183; 4 more
- CCDC106: enables, IPI with TP53 PMID:16169070; IPI with ATF4 PMID:16169070; IPI with TP53 PMID:20159018; IPI with ATF4 PMID:25416956; 19 more
- TM4SF18: enables, IPI with TMEM218 PMID:32296183; IPI with UniProtKB:A5PKU2 PMID:32296183; IPI with LAT PMID:32296183; IPI with VAMP5 PMID:32296183; 31 more
- ASNS: enables, IPI with WDR27 PMID:25416956; IPI with TRIM69 PMID:25416956; IPI with TRIM69 PMID:31515488; IPI with TRIM69 PMID:32296183
- COA3: enables, IPI with MT-CO1 (occurs in mitochondrion) PMID:23260140; IPI with SURF1 (occurs in mitochondrion) PMID:23260140; IPI with MT-CO1, COX4I1, SURF1, SMIM20 PMID:26321642; IPI with TIMM21 PMID:26321642
- OR7D4: enables, IPI with UniProtKB:A5PKU2 PMID:32296183; IPI with SLC10A6 PMID:32296183; IPI with UBQLN2 PMID:32296183
- PAN2: enables, IPI with PAN3 (occurs in cytoplasm) PMID:14583602; IPI with PAN3 (occurs in cytoplasm) PMID:19615732; IPI with TNRC6C PMID:21984185; IPI with PAN3 (occurs in cytoplasm) PMID:33961781
- ZNF582: enables, IPI with NECTIN4 PMID:28514442; IPI with NECTIN4 PMID:33961781
- AQP9: enables, IPI with FZD7 PMID:32296183; IPI with SGPL1 PMID:32296183; IPI with GAST PMID:32296183; IPI with TF PMID:32296183; 19 more
- TLK1 (tousled like kinase 1): enables, IPI with ASF1A PMID:16189514; IPI with UniProtKB:Q5VU62 PMID:25416956; IPI with LUZP4 PMID:25416956; IPI with ZSCAN22 PMID:32296183; 18 more
- PTGES3: enables, IPI with HSP90AA1 PMID:19875381; IPI with HSP90AB1 PMID:21183720; IPI with HSP90AA1 PMID:21988832; IPI with HSP90AB1 PMID:21988832; 21 more
- RB1CC1 (RB1 inducible coiled-coil 1): enables, IPI with ATG13 PMID:19211835; IPI with ULK1 PMID:19211835; IPI with ATG13 PMID:19597335; IPI with ATG101 PMID:19597335; 34 more
- ERC1: enables, IPI with RAB6A PMID:12391317; IPI with PPFIA1 PMID:12923177; IPI with UniProtKB:P27958-PRO_0000037573 PMID:16033967; IPI with UniProtKB:P27958-PRO_0000037573 (occurs in host cell endoplasmic reticulum; occurs in host cell cytoplasm) PMID:16033967; 2 more
- PKD2L1: enables, IPI with TNNI3 PMID:12525172; IPI with PKD1L3 PMID:23212381; IPI with PKD1L1 PMID:24336289; IPI with CLDN19 PMID:25910212
- RAB12: enables, IPI with LRRK2 PMID:26824392
- CLIC4: enables, IPI with ACTN1 PMID:10793131; IPI with AKAP9 PMID:12163479; IPI with TPRN PMID:28514442; IPI with TPRN PMID:32296183
- HFE: enables, IPI with TFRC PMID:14691533; IPI with TF PMID:15880641; IPI with TFRC PMID:15965644; IPI with B2M PMID:15965644; 4 more
- SHISA5: enables, IPI with WWOX PMID:15064722; IPI with UniProtKB:P12815 PMID:17889823; IPI with SGTA PMID:32296183; IPI with SCAND1 PMID:32296183; 4 more
- BCL2L10: enables, IPI with BCL2 PMID:11278245; IPI with BAX PMID:11278245; IPI with BCL2L1 PMID:11278245; IPI with NME2 PMID:17532299; 21 more
- COL1A1: enables, IPI with TRAM2 PMID:14749390; IPI with COL1A2 PMID:18375391; IPI with UniProtKB:O01949 PMID:20015075; IPI with FN1 PMID:20541508; 5 more
- CASQ2 (calsequestrin 2): enables, IPI with UniProtKB:Q8BSY0 PMID:22123818; IPI with BYSL PMID:32296183
- RAET1E: enables, IPI with UniProtKB:O54709 PMID:18544572; IPI with KLRK1 PMID:18544572; IPI with KLRK1 PMID:19436053; IPI with KLRK1 PMID:19658097; 1 more
- TMEM108: enables, IPI with FHL3 PMID:32296183; IPI with SGTB PMID:32296183; IPI with FKBP7 PMID:32296183
- ZDHHC11: enables, IPI with IRF3 PMID:29429998; IPI with STING1 PMID:29429998; IPI with TMEM14B PMID:32296183
- MAGEF1: enables, IPI with NSMCE1 PMID:20864041; IPI with MDFI PMID:25416956; IPI with MDFI PMID:31515488; IPI with NSMCE1 PMID:33961781
- TMEM92: enables, IPI with RTP2 PMID:32296183; IPI with DERL3 PMID:32296183
- ZNF333: enables, IPI with TRIM28 PMID:31403225; IPI with DNALI1 PMID:32814053; IPI with KLF11 PMID:32814053; IPI with CCK PMID:32814053; 7 more
- PFKFB2: enables, IPI with YWHAZ PMID:15161933; IPI with YWHAZ PMID:28514442; IPI with YWHAZ PMID:33961781; IPI with YWHAZ PMID:35271311; 2 more
- ANXA1: enables, IPI with EGFR PMID:20029029; IPI with RIPK1 (occurs in cytoplasm) PMID:21383699; IPI with IKBKG (occurs in cytoplasm) PMID:21383699; IPI with EGFR PMID:24189400; 8 more
- SLC39A6: enables, IPI with SLC39A10 PMID:27274087; IPI with SLC10A6 PMID:32296183; IPI with RETREG3 PMID:32296183; IPI with BCL2L2 PMID:32296183
- AAGAB: enables, IPI with AP2S1 PMID:25416956; IPI with UniProtKB:Q96ES5 PMID:25416956; IPI with AP1S3 PMID:25416956; IPI with AP1G1 PMID:28514442; 11 more
- ST6GALNAC6: enables, IPI with ATXN1 PMID:16713569; IPI with LRP10 PMID:32296183; IPI with ANKRD46 PMID:32296183; IPI with ATXN1 PMID:32814053
- NRIP3: enables, IPI with KASH5 PMID:25416956; IPI with NUTF2 PMID:32296183; IPI with CDC37 PMID:32296183; IPI with EFHC1 PMID:32296183; 3 more
- F13A1: enables, IPI with TCAP PMID:32814053; IPI with TSPAN2 PMID:32814053; IPI with TIMM17B PMID:32814053; IPI with POLR2E PMID:32814053; 17 more
- NOL3: enables, IPI with SRSF9 PMID:10196175; IPI with UniProtKB:Q63690 PMID:15004034; IPI with TP53 PMID:18087040; IPI with CASP8 PMID:18245485; 3 more
- ZNF559: enables, IPI with MDFI PMID:16189514; IPI with KRTAP10-5 PMID:25416956; IPI with MDFI PMID:25416956; IPI with KRTAP4-2 PMID:25416956; 7 more
- RABEP1: enables, IPI with AP1G1 PMID:12505986; IPI with AP1G2 PMID:12505986; IPI with GGA3 PMID:12505986; IPI with GGA2 PMID:12505986; 49 more
- KLHDC2: enables, IPI with NUDCD3 PMID:25036637; IPI with NUDCD3 PMID:28514442; IPI with NUDCD3 PMID:33961781; IPI with NUDCD3 PMID:40205054
- KRT13: enables, IPI with KRT6A PMID:25910212; IPI with GFAP PMID:25910212; IPI with KRT2 PMID:25910212; IPI with UniProtKB:A0A0S2Z4Q4 PMID:26871637; 23 more
- EZHIP: enables, IPI with SUZ12, EZH2 PMID:29909548; IPI with SUZ12, EZH2 PMID:30923826; IPI with ZNF417 PMID:32296183; IPI with TRIM41 PMID:32296183; 3 more
- GPS2: enables, IPI with TBL1X PMID:11931768; IPI with NCOR1 PMID:11931768; IPI with ATF4 PMID:16189514; IPI with MAP3K7CL PMID:16189514; 66 more
- HK3: enables, IPI with UniProtKB:Q6FHY5 PMID:32296183; IPI with WFS1 PMID:32814053; IPI with HTT PMID:32814053; IPI with CCT5 PMID:32814053; 6 more
- CUL3: enables, IPI with CAND1 (occurs in ubiquitin ligase complex) PMID:12609982; IPI with KLHL36 PMID:14528312; IPI with GMCL2 PMID:14528312; IPI with UniProtKB:Q94420 PMID:14528312; 197 more
- FGA: enables, IPI with KRT18 PMID:10954706; IPI with UniProtKB:P00735 PMID:12706644; IPI with FAM20C PMID:22582013; IPI with FAM20C PMID:26091039; 13 more
- ZMYND19: enables, IPI with KCTD13 PMID:16189514; IPI with HACL1 PMID:16189514; IPI with NAB2 PMID:21516116; IPI with LZTS2 PMID:21516116; 58 more
- SEPTIN14P20: enables, IPI with IGF2BP1 PMID:32245947
- ATP8B4: enables, IPI with CDC50A (occurs in plasma membrane) PMID:20947505; IPI with CDC50A (occurs in plasma membrane) PMID:20961850
- NTM (neurotrimin): enables, IPI with LSAMP PMID:21982860; IPI with NEGR1 PMID:21982860; IPI with KRTAP5-9 PMID:25416956; IPI with CCKBR PMID:25416956; 16 more
- CRYBB2 (crystallin beta B2): enables, IPI with CRYBA1 PMID:32296183; IPI with LMO4 PMID:32296183
- MARCHF7: enables, IPI with HSF2BP PMID:32296183; IPI with UBE2K PMID:32296183; IPI with MAPRE1 PMID:32296183; IPI with EXOC8 PMID:32296183; 3 more
- NECTIN1: enables, IPI with UniProtKB:G3G922 PMID:11277703; IPI with UniProtKB:Q69091 PMID:11277703; IPI with NECTIN4 PMID:21982860; IPI with NECTIN3 PMID:21982860; 31 more
- MS4A1: enables, IPI with KASH5 PMID:25416956; IPI with TMEM72 PMID:32296183; IPI with LEUTX PMID:32296183; IPI with ACKR2 PMID:32296183; 26 more
- ANO2: enables, IPI with DLG1 PMID:30126976
- HYAL4: enables, IPI with GAPDHS PMID:28514442; IPI with GAPDHS PMID:33961781
- SLC35F1: enables, IPI with ATP5F1B PMID:28514442; IPI with UniProtKB:A5PKU2 PMID:32296183; IPI with COMT PMID:32296183; IPI with GJA5 PMID:32296183; 6 more
- ZNF516: enables, IPI with HDAC1 PMID:23752268; IPI with CTBP1 (occurs in nucleus) PMID:28514442; IPI with HDAC1 PMID:28514442; IPI with KDM1A PMID:28947780; 15 more
- SPDL1: enables, IPI with ZW10 PMID:19468067; IPI with KNTC1 PMID:19468067; IPI with CA8 PMID:25416956; IPI with RTP5 PMID:25416956; 8 more
- CPSF7: enables, IPI with NCK2 PMID:16189514; IPI with NUDT21 PMID:16189514; IPI with ATXN1 PMID:16713569; IPI with U2AF2 PMID:17024186; 40 more
- RBM48: enables, IPI with ARMC7 PMID:28514442; IPI with UniProtKB:A2BDD9 PMID:32296183; IPI with POLR1C PMID:32296183; IPI with PRKAB2 PMID:32296183; 22 more
- TSPYL5: enables, IPI with USP7 PMID:21170034; IPI with USP7 PMID:40260937
